# cell cycle arrest at mitotic G2/M phase transition during stationary phase

Organism: Schizosaccharomyces pombe
Source: PomBase single-locus phenotype annotations

A cellular process phenotype in which progression through the mitotic cell cycle is arrested at the mitotic G2/M phase transition when the population in which the cell is found is in stationary phase.

Genes whose perturbation gives this phenotype (1):
- ste20 (target of rapamycin complex 2 subunit ste20): ste20delta (deletion, Flow cytometry data) PMID:10467002; ste20delta (deletion, cell growth assay) PMID:10467002

Identifier: FYPO:0001160
Synonyms: mitotic cell cycle arrest at mitotic G2/M phase transition during stationary phase; mitotic G2 phase arrest during stationary phase
Parent terms: is a abnormal cell cycle arrest at mitotic G2/M phase transition
